Organism: Homo sapiens
Source: Enrichr library Rummagene kinases
Set type: gene sets mined from supplementary tables of open-access papers
Resource: https://rummagene.com/

Genes (15):
- CD3G (CD3 gamma subunit of T-cell receptor complex)
- ARPC2 (actin related protein 2/3 complex subunit 2)
- CD3D (CD3 delta subunit of T-cell receptor complex)
- ZAP70 (zeta chain of T cell receptor associated protein kinase 70)
- CD5 (CD5 molecule)
- MYO1E (myosin IE)
- CD3E (CD3 epsilon subunit of T-cell receptor complex)
- HSPB1 (heat shock protein family B (small) member 1)
- GAPDH (glyceraldehyde-3-phosphate dehydrogenase)
- CD247 (CD247 molecule)
- PRRC2A (proline rich coiled-coil 2A)
- ARPC5 (actin related protein 2/3 complex subunit 5)
- LCK (LCK proto-oncogene, Src family tyrosine kinase)
- FLNA (filamin A)
- ACTC1 (actin alpha cardiac muscle 1)

Set: PMC8789201-JEM 20211295 DataS1.xlsx-ZAP70 CD8-prey ZAP70
Study: PMC8789201
